gene silencing by miRNA (GO:0035195)
Danio rerio, FishEnrichr library GO Biological Process 2018

Set type: genes annotated to a Gene Ontology biological process

Genes (9):
ago2 ago3b dicer1 disp2 mov10b.2 ppp1r8a ppp1r8b snip1 trim71
